Transcription factor: ZNF229 (zinc finger protein 229)
Species: Homo sapiens
Database: ChEA3 tissue library, prostate
Content: genes co-expressed with the factor in samples of this tissue

Co-expressed genes (300):
ATP11B, ZFY, ZNF112, ZNF607, ZNF45, RAB11A, ECPAS, ZFP28, CLCN3, ZNF420, RB1CC1, SPIN3, LMBRD2, ZNF260, DPP8, ZNF614, ZNF772, ZNF354C, NBR1, SKIC3, ZNF510, ZNF181, SPAST, MIER3, ZNF285,
ZNF24, ADAM10, ZNF189, SNAPC3, ZNF253, RP11-255H23.2, RLIM, SLC30A9, ZNF569, SNX4, ZDHHC21, ZNF582, GALNT1, SGMS1, HACD3, ZNF223, BPNT2, ZNF148, TRAPPC11, RRM2B, ATP7A, ZNF543, BAG4, AC084219.2, ANKEF1,
ZNF227, ADAM9, ZNF717, APH1B, EAF1, AP1AR, ZNF680, TRAPPC8, RBM12, ZBTB26, ZNF146, STRBP, CLPX, TTC21B, ZNF254, TOP2B, RMND5A, ZBTB35, ZNF610, RAPGEF6, SP3, CSNK1G3, ZNF780B, ZNF140, CUL5,
CPD, EPB41L5, SLC9A7, ZNF484, TUT7, EPB41L4B, GOLGA5, ZNF197, PTAR1, USP9X, GUCY1A1, USO1, KMT5B, ATP2C1, MED23, RAB8B, GUF1, PCDHB5, ZNF880, FNBP1L, PCMTD1, SLC39A6, ENOX1, APPBP2, ZNF528,
FRS2, FAM76B, ARFGEF2, ZDHHC23, RABEP1, CLDN8, DENND4C, ZFP30, ZNF559-ZNF177, NCOA2, ZNF559, CRNKL1, TRPM7, LIN7C, ZNF615, MIOS, PSD3, ZNF682, TM9SF3, CASD1, WASHC4, PCMTD2, PAXBP1, TAOK1, PHF6,
NFXL1, TDRD1, DDHD2, CHM, BECN1, ZNF792, ZNF518B, PRKAA1, ZKSCAN2, SCARB2, TMEM87A, UBR5, ZNF664, FAM199X, FKTN, CMTR2, SESN3, TDRP, TASP1, SELENOI, ZIK1, TDRD7, KIDINS220, JMY, FUBP3,
ZNF606, CTB-16J4.1, SNX25, CXADR, ZSCAN32, USP9Y, ANKRD28, CCDC186, SETD7, ERBIN, ZNF256, LAMC1, TTC12, BRWD1, MOAP1, KIAA1143, ATOSA, SCAI, EXOC6, MIA3, NUFIP2, ATG2B, WRN, TVP23B, AGTPBP1,
RPRD1A, ZNF780A, CBR4, ATP11C, CDC42SE2, ZNF43, CHIC1, PLCB1, GOLPH3, DMXL2, FZD3, RBM39, DSC2, EIF1AY, TRAPPC13, RIMOC1, STX17, TRGV9, RAB2A, RP11-810K23.10, ATE1, ZNF222, UBE2G1, ZNF418, ZFYVE16,
RC3H2, RAD17, C5orf22, MBTD1, CCNG2, USP7, CEP70, BLTP3B, RAB39B, ZNF782, POLR2M, CEP350, OCLN, TRIQK, KLHL28, HEATR5B, ZNF833P, ATP7B, UBE3A, TOM1L1, ARK2N, ZNF30, UBFD1, CERS6, RP11-198M15.1,
DNAJB14, GRAMD1C, SMARCAD1, VEZT, FRYL, MATR3, CARNMT1, ZNF852, TDRD3, TXNDC16, ZNF263, PANK3, ZSCAN23, MAPK9, MAPK8, ARL5A, UBXN2B, TLCD5, ZNF143, ZNF41, NEK4, SPTLC2, ZNF737, CDK19, STRN,
DLG3, NAA35, DDX52, TMSB4Y, EIF2AK3, ZBTB14, HDHD2, CAPRIN2, MEGF11, ASB7, TP53INP1, ZNF491, HELZ, OSBPL8, ZSCAN12, ST13, DCAF17, GABPA, GABPB1, JADE3, TRIM32, AP1G1, SECISBP2L, LIG4, RP11-1275J23.3,
GOLGA1, HDAC8, LTN1, MCCC1, FAM13A, RANBP2, PDCL, ZNF560, PALS2, YES1, AGGF1, MTREX, STEAP2, ETNK1, SHTN1, RRN3, MARCHF6, HSD17B4, ZBTB6, USP37, SNX16, GALNT11, SCGN, MIB1, SMARCE1
